Organism: Homo sapiens
Source: ChEA3 tissue library, colon
Content: genes co-expressed with the factor in samples of this tissue

Co-expressed genes (300):
USP8 ZNF557 PGBD4 ZNF562 ZNF527 METTL8 CLN5 OLA1P3 ZSCAN30 FAM228B SMAD2 ZNF791 SSTR2 MTO1 TMEM116 ASB3 AP4S1 ALG11 FAM227A MTRFR CCDC125 ORC4 ZNF713 MLANA KCNB1
CCDC122 EYS INTU SAG ZNF426 FAM221A WDR31 SFXN2 HNRNPA1P54 CATSPERG SCAI DENND2C ZNF445 XRCC2 ZNF26 CCDC144A RP5-1000K24.2 ZNF850 SLC35E3 YAF2 ZNF382 NME7 LYRM7 SPATA6L ZNF891
CYB5R5 GPALPP1 CFAP251 HTN3 MORN3 RP11-307A17.2 FTO RPS6KA5 TEX9 DRC8 LCLAT1 PUS7L KLRD1 TMEM68 KIN MEIOC HTN1 AGO3 KIR3DX1 NANOG ZNF774 ADGRD2 POU5F2 SRD5A1 MCF2L2
ZNF480 NPFFR1 ACBD7 ZDHHC15 TMEM192 ZNF670-ZNF695 FRK KYNU ABRAXAS1 RPAP2 ZNF431 TCTN1 KIF6 RP11-169L17.3 EFCAB6 HERC4 STK3 MIPOL1 ADAM32 DNAL1 ASB18 LDHAL6CP CACNA1A ZNF8 PCDHA4
CSPG4P12 FAM241A ZBTB8B TMC2 CFAP74 TMEM212 ODF2L PLEKHA5 SLC27A5 ZKSCAN3 ZNF225 CYP4F8 LIN28A ZNF37A RP11-58E21.1 SLFN12L GALR1 SLC36A2 ZNF675 AL023806.1 STK33 SCD5 ZNF788P WDPCP C2orf81
HELB SEC14L6 TYW5 ZFP14 GLB1L3 WTIP PPP5D1P ZNF714 TCEANC2 RP11-74M13.4 HINFP MYLK3 ATXN3 CYP1A2 PKD1L2 ZNF419 RHD TTC7B ZNF667 PAAF1 SLC7A14 CCDC144BP CCDC90B NRDE2 PLEKHD1
ZNF383 TOGARAM2 RAD51D PLA2G2C AP006285.1 AP006285.2 YWHAQP5 ZNF430 CEP43 KIAA1328 C8orf34 RP11-111M22.2 TSPAN10 MORC4 ZNF765 ZNF554 RILPL1 RP11-386I23.1 ETFBKMT ZFP42 ZNF766 SLC1A6 ZNF619 CYP3A43 CCDC144CP
SPEF2 DNAJC10 ZNF280D ST8SIA5 KCNG4 TCF23 CYSLTR1 SHISA9 CNDP1 CACNG8 CCDC30 PLEKHA1 ADAMTS16 KIAA2012 TMEM106B CNKSR3 CCL16 ADAMTSL3 TRMT9B RNFT2 CIMIP5 C12orf76 DNTTIP2 CRX ZNF726
LRCH3 TERB1 UNC80 ACOXL NEDD4 NEGR1 ZNF99 ZNF493 ZNF674 LINC02210 FGF13 CFAP97D1 ZNF37BP MMS22L ZNF826P EFCAB12 TRIM72 ZNF780A ZBTB8A ZNF284 OPRM1 CFAP69 CFAP92 GYG2P1 SLC16A7
ZNF843 AP002962.1 RP11-99A14.1 CSMD3 RBM22P2 DDHD1 ZNF716 CRYBB2P1 SCRG1 ZC3H8 TNFRSF9 ZNF506 KCNA7 SLC4A5 P2RX5-TAX1BP3 RPGRIP1L CFAP221 SCLY SPTLC3 CFAP107 CCDC38 SRGAP1 SCAND2P NWD1 INTS6
OPA3 CEACAM22P PXMP4 TMEM213 PIAS2 FER ZNF793 FBXL20 DBT QTMAN ATP9B OR7D2 TIGD1 NPAP1 CRPPA KAT7 ASPA ARSG METTL6 EIF4E MGAT4C ORC6 MDM4 FAM47E MPV17L
UGGT2 CTCFL FBXO15 ERVW-1 KCNV1 TCAF2 SLC4A8 OLAH MAB21L3 SHC4 TRAPPC2 AC008072.1 SLC19A4P MOBP AS3MT C12orf60 TMEM78 FCF1 GLIPR1L2 RP1L1 ZNF268 NABP1 PGBD2 CA5B UNC13C

Transcription factor: THAP6 (THAP domain containing 6)
